ZCCHC17
Homo sapiens, Enrichr library BioPlex 2017

Set type: proteins that physically interact with the named protein or belong to its complex
Resource: http://bioplex.hms.harvard.edu/

Genes (26):
- BPIFB1 (BPI fold containing family B member 1)
- CDX1 (caudal type homeobox 1)
- CSNK2A1 (casein kinase 2 alpha 1)
- CSNK2A2 (casein kinase 2 alpha 2)
- FTL (ferritin light chain)
- H1-6 (H1.6 linker histone, cluster member)
- IGHA1 (immunoglobulin heavy constant alpha 1)
- ITPRID2 (ITPR interacting domain containing 2)
- JCHAIN (joining chain of multimeric IgA and IgM)
- JMJD6 (jumonji domain containing 6, arginine demethylase and lysine hydroxylase)
- KNOP1 (lysine rich nucleolar protein 1)
- MACROH2A2 (macroH2A.2 histone)
- MDK (midkine)
- MECP2 (methyl-CpG binding protein 2)
- NKAP (NFKB activating protein)
- NOS1AP (nitric oxide synthase 1 adaptor protein)
- PNN (pinin, desmosome associated protein)
- POF1B (POF1B actin binding protein)
- RBM4 (RNA binding motif protein 4)
- RNPS1 (RNA binding protein with serine rich domain 1)
- RRP8 (ribosomal RNA processing 8)
- SHTN1 (shootin 1)
- SRRM2 (serine/arginine repetitive matrix 2)
- ZBTB38 (zinc finger and BTB domain containing 38)
- ZC3H14 (zinc finger CCCH-type containing 14)
- ZNF512 (zinc finger protein 512)
